microRNA set: ZBTB5
Species: Homo sapiens
Database: miEAA, miRTarBase mature

microRNAs (63):
hsa-let-7a-5p, hsa-let-7b-5p, hsa-let-7c-5p, hsa-let-7d-5p, hsa-let-7e-5p, hsa-let-7f-5p, hsa-let-7g-5p, hsa-let-7i-5p, hsa-miR-106a-5p, hsa-miR-106b-5p, hsa-miR-129-5p, hsa-miR-143-5p, hsa-miR-15a-5p, hsa-miR-15b-5p, hsa-miR-16-5p, hsa-miR-17-5p, hsa-miR-187-5p, hsa-miR-193b-3p, hsa-miR-195-5p, hsa-miR-20a-5p, hsa-miR-20b-5p, hsa-miR-2115-3p, hsa-miR-221-3p, hsa-miR-222-3p, hsa-miR-29a-3p,
hsa-miR-29b-3p, hsa-miR-29c-3p, hsa-miR-302f, hsa-miR-3065-3p, hsa-miR-3680-3p, hsa-miR-383-3p, hsa-miR-3927-3p, hsa-miR-4282, hsa-miR-4325, hsa-miR-4328, hsa-miR-4458, hsa-miR-4496, hsa-miR-4500, hsa-miR-450b-5p, hsa-miR-4639-5p, hsa-miR-4672, hsa-miR-4712-3p, hsa-miR-4777-5p, hsa-miR-5002-3p, hsa-miR-507, hsa-miR-519a-3p, hsa-miR-519b-3p, hsa-miR-519c-3p, hsa-miR-519d-3p, hsa-miR-520d-5p,
hsa-miR-520g-3p, hsa-miR-520h, hsa-miR-524-5p, hsa-miR-526b-3p, hsa-miR-548v, hsa-miR-557, hsa-miR-6499-3p, hsa-miR-6733-3p, hsa-miR-6768-5p, hsa-miR-6831-5p, hsa-miR-7703, hsa-miR-93-5p, hsa-miR-98-5p
